Transcription factor: SOX6 (SRY-box transcription factor 6)
Species: Homo sapiens
Database: ChEA3 tissue library, heart
Content: genes co-expressed with the factor in samples of this tissue

Co-expressed genes (300):
MYORG ZNF844 REL ZNF493 KYNU ORC4 FAM241A RPAP2 DMD SPINK9 ASH1L ABCC9 NRDE2 TRPM7 HIPK3 N4BP2L2 AKAP9 SSH2 NOPCHAP1 CCDC144A LNPEP VPS8 TMEM45A HERC1 C6orf163
BRAF REV3L PPP1R9A SCAPER GADL1 KLRD1 ALG11 C5AR2 MYO9A PDE6A RICTOR ABCA5 KIF1B AKAP6 PIAS2 METTL2B LPP TMEM116 CEP350 CH17-472G23.4 ZSCAN30 ZNF780B EYS MIPOL1 ZNF440
ZBTB25 ZNF652 ZNF26 ZBTB43 PHC3 SENP7 ATM ANK2 VWA8 ZNF527 FRY HTN3 TNRC6B CYB5R5 ZNF91 STK33 SPG11 MPDZ TMEM212 CCDC122 ZNF283 GHR ZNF320 TMEM14EP SFMBT2
PCDH9 FNIP1 USF3 DLG2 TUT4 RP11-362F19.2 UBR3 AGO3 SAG SMG1P3 DDX10P1 POC1B ZNF100 ZNF333 KIR3DX1 SPATA6L FGD4 NPFFR1 UBN2 NFIA THAP5 ASB4 ZNF439 PPARGC1A RORA
KMT2E ABCA8 ANKAR PCM1 ARHGAP5 SLC35E3 HECTD1 PDE4D SIDT1 ZNF562 ZSWIM1 ICA1L CXCR6 OPHN1 SCAF8 RASGRP3 CPEB3 CNKSR3 TDRD3 RALGAPA2 ATP8A1 ZNF483 RALGAPA1 STOX2 MPV17L
RP11-536C10.3 WDFY3 RNF150 LRRC57 PCDHA4 SYCP1 NBPF19 ZNF431 SNX13 RP11-124L9.2 NPAT KMT2C BIRC6 VTI1A ATAD2B KLHL33 GLIPR1L2 LRRTM3 MTR PTGR3 WTIP AC096949.1 ATP8A2P2 ZNF772 ZNF546
AL023806.1 DST ADGRD2 ZBTB40 AC009967.3 ZNF680 POU5F2 ZYG11B RAPGEF2 CYP4F8 HNRNPA1P54 REXO1L1P SYNE2 ZC3H12C CFAP54 TCEANC2 EPHA3 ZDHHC15 CRYBG3 EPPIN THADA STK3 EGF LCLAT1 SLC16A10
ASTN2 SZT2 LY9 BLTP1 SPATA31G1 ALDH6A1 C4BPB CDKL5 CEP43 SANBR RP11-169L17.3 ZMAT1 RP11-455G16.1 ZFX RP1-76C18.1 C8orf34 ATR ASB3 C3orf70 SLC60A2 PLEKHH2 ARHGEF12 MYSM1 ZNF407 ZFYVE16
GARNL3 SMARCA2 PRKAA2 RP11-315D13.1 MAS1 BMPR1AP1 ADGRB3 ZNF233 NCOA2 ATP10B DENND1B SLC33A1 UBR2 MKLN1 TASOR AKR1B15 TMEM213 CASP10 EPB41L4A MLANA ZC3H11D CTNNA3 TAF8 NCKAP5 BDP1
RP11-484L7.2 RP11-849F2.7 FILIP1 MRPS17P1 KIAA0232 DYRK1A ZNF559 MTND1P21 KLHL24 ATXN7 GARRE1 CEP295 SFMBT1 USP25 SMG1 MDM4 ZNF250 ADAM32 SETDB2 PCNX1 INO80D RRP8 TBC1D4 RNF180 DPY19L1P1
FNTA HELB CCDC30 CCDC7 NR3C2 AP000857.2 ZNF544 KAT6B CRYBB2P1 SGK3 VPS13C LRRTM2 PLCL2 ATXN1 KLF12 FAM135A TSPYL6 FAM221A ECPAS CCDC144BP PLD1 CTCFL GAS2 DOP1A ZBTB20
EFCAB6 LRMDA TRMT9B FBXO15 AC006994.1 OR7D2 CCDC57 CLK4 BRD10 CEP192 KRABD2 TBC1D8B ZNF793 DPY19L2P2 DNAL1 PXMP4 PPARGC1B UBR1 MAP3K2 NHLRC2 SETX LINC02898 KPNA5 RP11-175B9.2 ERVW-1
